# inviable elongated multiseptate vegetative cell

Organism: Schizosaccharomyces pombe
Source: PomBase single-locus phenotype annotations

A cell morphology phenotype in which a vegetative cell is inviable, is elongated, and contains more than one septum.

Genes whose perturbation gives this phenotype (9):
- apm1 (AP-1 complex subunit mu): apm1delta (deletion, cell growth assay) PMID:15047861
- aps1 (diadenosine 5',5'''-p1,p6-hexaphosphate hydrolase Aps1): aps1+ (wild_type, Overexpression, microscopy) PMID:12387729
- bgs1 (primary septum and spore wall linear 1,3-beta-glucan synthase catalytic subunit Bgs1): cps1-12 (unknown, Not assayed or wild type, microscopy) PMID:22891259
- gon7 (EKC/KEOPS complex subunit Gon7): gon7delta (deletion, microscopy) PMID:25552606
- noc3 (Noc2p-Noc3p complex subunit Noc3): noc3-IIPGY-271-AAAAA (amino_acid_mutation, Not assayed or wild type, microscopy) PMID:18606828
- nuc2 (anaphase-promoting complex TPR lobe subcomplex subunit Apc3): nuc2-663 (amino_acid_mutation, Not assayed or wild type, cell growth assay) PMID:9649518
- pic1 (INCENP-like protein Pic1): pic1delta (deletion, cell growth assay) PMID:16199877
- sec8 (exocyst complex subunit Exo4): sec8-1 (partial_amino_acid_deletion, Not assayed or wild type, microscopy) PMID:30044717
- ssp1 (calcium/calmodulin-dependent (CaMKK) protein kinase Ssp1): ssp1-11 (unknown, Not assayed or wild type, microscopy) PMID:7628434

Further genes annotated to more specific terms (9):
cdr2 imp2 mtf1 myo2 rho1 rpo41 sec10 sec6 skb15

Identifier: FYPO:0001494
Synonyms: elongated inviable multiseptate cell during vegetative growth; elongated multiseptate inviable vegetative cell; lethal; elongated multiseptate vegetative cell
Parent terms: is a elongated multiseptate vegetative cell; is a inviable elongated vegetative cell; is a inviable septated vegetative cell with abnormal cell morphology
Child terms with annotated genes: inviable branched, elongated, multiseptate vegetative cell (5); inviable after spore germination, multiple cell divisions, elongated multiseptate tapered cell (2); inviable elongated tetranucleate triseptate vegetative cell, single septa between nuclei (4); inviable swollen elongated multiseptate vegetative cell (2)
